Organism: Saccharomyces cerevisiae S288C
Source: Gene Ontology annotations
Aspect: molecular function
Evidence codes: IBA biological aspect of ancestor; IDA direct assay; IEA electronic annotation; IPI physical interaction; NAS non-traceable author statement

Genes annotated directly (16):
- NOP10 (snoRNP complex protein NOP10): enables, IEA
- DBP2 (DEAD-box ATP-dependent RNA helicase DBP2): enables, IDA PMID:30902808
- RRP5 (Rrp5p): enables, IDA (has input NME1) PMID:24239293
- NOP6 (Nop6p): enables, IDA PMID:21893585
- UTP6 (snoRNA-binding rRNA-processing protein UTP6): enables, IEA
- IMP3 (snoRNA-binding rRNA-processing protein IMP3): enables, IDA PMID:15489263; IDA PMID:23980203; IBA
- BUD21 (Bud21p): enables, IEA
- PRP9 (SF3a splicing factor complex subunit PRP9): enables, IBA
- NOP56 (snoRNP complex protein NOP56): enables, IEA; IBA
- BCD1 (Bcd1p): enables, IDA PMID:31537647
- KRE33 (ribosome biosynthesis protein KRE33): enables, IDA PMID:28542199
- IMP4 (snoRNA-binding rRNA-processing protein IMP4): enables, IDA PMID:15489263; IBA
- DIP2 (snoRNA-binding rRNA-processing protein DIP2): enables, IBA
- ENP1 (snoRNA-binding rRNA-processing protein ENP1): enables, IDA PMID:12527778; IBA
- UTP10 (snoRNA-binding rRNA-processing protein UTP10): enables, IBA
- NOP58 (RNA-processing protein NOP58): enables, IEA; IBA

Complexes and other annotated entities (4):
- UTP-A complex: enables, IPI PMID:12068309
- UTP-B complex: enables, IPI PMID:12068309
- Small ribosomal subunit processome: enables, IPI PMID:26479197
- MPP10 complex: enables, NAS PMID:19482034

Further genes annotated to more specific terms (13):
BMS1 CDC4 GAR1 NAN1 NHP2 NOP14 RRP9 SNU13 UTP13 UTP15 UTP25 UTP8 UTP9

GO term: snoRNA binding
Binding to a small nucleolar RNA.
Identifier: GO:0030515
Parent terms: is a RNA binding
Child terms with annotated genes: U3 snoRNA binding (16); box C/D sno(s)RNA binding (1); box H/ACA snoRNA binding (3)
